myosin complex
Saccharomyces cerevisiae S288C, Gene Ontology annotations

A protein complex, formed of one or more myosin heavy chains plus associated light chains and other proteins, that functions as a molecular motor; uses the energy of ATP hydrolysis to move actin filaments or to move vesicles or other cargo on fixed actin filaments; has magnesium-ATPase activity and binds actin. Myosin classes are distinguished based on sequence features of the motor, or head, domain, but also have distinct tail regions that are believed to bind specific cargoes.

Identifier: GO:0016459
Parent terms: is a protein-containing complex; part of actin cytoskeleton
Child terms with annotated genes: myosin II complex (4); unconventional myosin complex (5)
Aspect: cellular component
Evidence codes: IEA electronic annotation

Genes annotated directly: part of, IEA (5):
- MYO4 (myosin 4)
- MYO1 (myosin 1)
- MYO3 (myosin 3)
- MYO2 (myosin 2)
- MYO5 (myosin 5)

Further genes annotated to more specific terms (4):
CMD1, MLC1, MLC2, ZIP1
